Organism: Homo sapiens
Source: GeneSigDB
Tissue: Leukemia
Study organism: Human
Platform: miRNA Array
Source paper: PMID 18308931, Table31

Genes (18):
- MIR127 (microRNA 127)
- MIR135A1 (microRNA 135a-1)
- MIR139 (microRNA 139)
- MIR145 (microRNA 145)
- MIR192 (microRNA 192)
- MIR193B (microRNA 193b)
- MIR196A1 (microRNA 196a-1)
- MIR204 (microRNA 204)
- MIR22 (microRNA 22)
- MIR299 (microRNA 299)
- MIR324 (microRNA 324)
- MIR326 (microRNA 326)
- MIR373 (microRNA 373)
- MIR383 (microRNA 383)
- MIR429 (microRNA 429)
- MIR486-1 (microRNA 486-1)
- MIR493 (microRNA 493)
- MIR498 (microRNA 498)

Signature: Leukemia_Garzon08_21genes
Table 3. Predicted targets for the miRNAs down-regulated in NPMc+ AML *HOXA10 was predicted only by RNAhybrid (1).
